Gene group: Microtubule associated protein RP/EB family  (MAPRE)
Species: Homo sapiens
Database: HGNC gene groups
Description: References: PMID:11161807, PMID:26527684.
Identifier: HGNC group 1826

Members (3):
- MAPRE2 (microtubule associated protein RP/EB family member 2)
- MAPRE1 (microtubule associated protein RP/EB family member 1)
- MAPRE3 (microtubule associated protein RP/EB family member 3)
